Organism: Homo sapiens
Source: Enrichr library Cancer Cell Line Encyclopedia
Set type: genes highly expressed in a cancer cell line relative to other lines
Resource: https://portals.broadinstitute.org/ccle/home

Genes (64):
- TRIM31 (tripartite motif containing 31)
- LY6D (lymphocyte antigen 6 family member D)
- PES1 (pescadillo ribosomal biogenesis factor 1)
- VNN1 (vanin 1)
- NR4A1 (nuclear receptor subfamily 4 group A member 1)
- PDPR (pyruvate dehydrogenase phosphatase regulatory subunit)
- LOC154822
- ERP27 (endoplasmic reticulum protein 27)
- C5orf46 (chromosome 5 open reading frame 46)
- MRTFA (myocardin related transcription factor A)
- ADAM6 (ADAM metallopeptidase domain 6 (pseudogene))
- SFTA2 (surfactant associated 2)
- PPBP (pro-platelet basic protein)
- RDH16 (retinol dehydrogenase 16)
- MUC5AC (mucin 5AC, oligomeric mucus/gel-forming)
- NT5C1B (5'-nucleotidase, cytosolic IB)
- SPINK1 (serine peptidase inhibitor Kazal type 1)
- RASSF10 (Ras association domain family member 10)
- UBD (ubiquitin like modifier D)
- FAM81A (family with sequence similarity 81 member A)
- POTEKP (POTE ankyrin domain family member K, pseudogene)
- MED15 (mediator complex subunit 15)
- C12orf60 (chromosome 12 open reading frame 60)
- TAT (tyrosine aminotransferase)
- CREBL2 (cAMP responsive element binding protein like 2)
- C4BPA (complement component 4 binding protein alpha)
- TYMP (thymidine phosphorylase)
- DUSP16 (dual specificity phosphatase 16)
- CLEC10A (C-type lectin domain containing 10A)
- SERPINB3 (serpin family B member 3)
- TTC22 (tetratricopeptide repeat domain 22)
- OR7C1 (olfactory receptor family 7 subfamily C member 1)
- BORCS5 (BLOC-1 related complex subunit 5)
- OR2S2 (olfactory receptor family 2 subfamily S member 2)
- LZTR1 (leucine zipper like post translational regulator 1)
- LOC100507173
- IGFL1 (IGF like family member 1)
- UPK1B (uroplakin 1B)
- RND1 (Rho family GTPase 1)
- PEX26 (peroxisomal biogenesis factor 26)
- LOC100506431 (B2 RNA)
- GABRP (gamma-aminobutyric acid type A receptor subunit pi)
- CCDC196 (coiled-coil domain containing 196)
- CLDN10 (claudin 10)
- LOC100506016 (uncharacterized LOC100506016)
- C2 (complement C2)
- CFB (complement factor B)
- SLC28A3 (solute carrier family 28 member 3)
- SLC22A3 (solute carrier family 22 member 3)
- SEC23IP (SEC23 interacting protein)
- NYNRIN (NYN domain and retroviral integrase containing)
- BCL2L14 (BCL2 like 14)
- WBP11 (WW domain binding protein 11)
- CXCL17 (C-X-C motif chemokine ligand 17)
- LRP6 (LDL receptor related protein 6)
- SLC6A14 (solute carrier family 6 member 14)
- FAM24A (family with sequence similarity 24 member A)
- HHLA2 (HHLA2 member of B7 family)
- FZD10 (frizzled class receptor 10)
- LOH12CR2 (loss of heterozygosity on chromosome 12, region 2)
- MT1G (metallothionein 1G)
- TTLL12 (tubulin tyrosine ligase like 12)
- LOC100652861
- SLC22A1 (solute carrier family 22 member 1)

Set: SNU478 BILIARY TRACT
